Gene list: potassium ion antiporter activity (GO:0022821)
Species: Caenorhabditis elegans
Database: WormEnrichr library GO Molecular Function GeneRIF Predicted zscore
Set type: genes predicted for the term from their co-expression with genes already linked to it

Genes (200):
seb-3 flp-1 hif-1 unc-25 nlp-14 Y73F8A.5 acy-1 nlg-1 dyc-1 tax-6 qui-1 gbb-1 sad-1 jph-1 frm-3 twk-17 dyn-1 arcp-1 ida-1 mgl-3 marc-5 kin-1 T13H5.1 frpr-9 unc-1
H01G02.3 dgk-3 unc-7 daf-37 kin-2 npr-16 plc-1 rbf-1 H10E21.5 frm-8 lin-2 unc-18 F10E7.9 mec-1 cest-19 lgc-39 unc-43 slo-1 saeg-1 mig-39 lge-1 prhg-1 mfsd-6 clh-2 unc-73
tag-180 F21D12.3 unc-10 rimb-1 nep-26 tbc-8 nrx-1 jip-1 mpz-1 inx-1 trk-1 bug-1 sbt-1 K05F1.6 tom-1 unc-36 rpy-1 unc-80 unc-104 exc-7 daf-5 scd-2 lec-3 lim-9 acy-2
shl-1 dop-5 T28D6.4 nhr-1 ptp-1 cab-1 aex-3 slo-2 olrn-1 gbb-2 lad-2 Y54G2A.26 F19C6.3 cha-1 T12A7.2 gar-2 cmk-1 kcnl-1 pitp-1 klp-4 dmsr-8 rhgf-1 unc-13 pdf-1 egl-8
nrsn-1 cpna-5 ckr-2 ccb-1 madd-4 glr-5 nep-21 kin-29 egl-21 cdka-1 unc-17 K02F2.5 F28E10.1 exp-2 pll-1 T28D6.5 glc-3 ubc-17 egl-2 lgc-56 egl-19 unc-79 unc-9 C26D10.6 kcc-2
tmc-1 lev-10 C29H12.6 zfh-2 camt-1 unc-58 tbc-16 ncs-2 amt-3 sol-1 tyra-3 gpa-7 syd-1 shk-1 glb-25 gpcp-1 unc-2 cal-4 W05H12.1 ceh-18 DH11.5 unc-49 F54G2.1 rgs-6 pghm-1
jnk-1 twk-2 rab-3 ncx-4 unc-53 dgk-5 dmsr-1 sipa-1 pde-1 unc-41 cah-6 unc-14 apt-9 pdfr-1 aexr-3 egl-10 nca-2 C03H5.6 Y9C2UA.1 eat-4 fmil-1 dgk-1 unc-77 lin-14 ilcr-1
ptl-1 srsy-2 snt-4 mgl-2 unc-103 kvs-3 ptp-3 gar-1 F32B5.7 npr-2 H11E01.3 dop-2 ZK265.7 sul-2 kcnl-3 pde-4 ZC581.9 trp-2 aat-5 F54E4.3 clip-1 abts-3 nssp-70 tpa-1 nep-11
